Organism: Homo sapiens
Source: Enrichr library Rare Diseases AutoRIF ARCHS4 Predictions
Set type: genes associated with a disease
Resource: https://amp.pharm.mssm.edu/geneshot/

Genes (200):
ABCC1, ACADVL, ACIN1, ACSL1, ACTN4, ANAPC2, ANXA11, AP5B1, APH1A, ARAP1, ARHGAP27, ARHGEF11, ARHGEF2, ATXN1L, ATXN2L, ATXN7L3, BAG6, BCL3, BLTP2, CAPN1, CAPNS1, CAPZB, CEBPB, CHMP4B, CHPF2,
CIC, CLASRP, CLCN7, CLPTM1, CMTR1, CSNK1G2, CSRNP1, CTDSP1, CTDSP2, DCAF15, DENND4B, DHX38, DIAPH1, DLST, DNAJC5, DNM2, EFHD2, EHBP1L1, EHD1, ELF4, EML3, ERAP1, ERF, ESRRA, ESYT2,
FAM120A, FBRS, FLII, FOSL2, FURIN, GAA, GAK, GANAB, GNAI2, GNB2, GRINA, GRK2, GRN, HDAC7, HIRA, HLA-A, HNRNPUL1, IGF2R, IL13RA1, INF2, INPPL1, ISY1-RAB43, KDM2A, KDM5C, KHNYN,
KLF13, KLF16, LAMP1, LASP1, LRP10, MAFK, MAN2B1, MAP2K3, MAP3K11, MAP3K3, MAPKAPK2, MARK2, MBD2, MCL1, MEF2D, MGAT1, MGAT4B, MINK1, MLLT6, MOGS, MSN, MVP, MYH9, MYO1C, MYO9B,
NBEAL2, NFE2L1, NOP9, NUCB1, OGDH, OGFR, PACS1, PACSIN2, PBX2, PFKFB3, PHRF1, PICALM, PIEZO1, PIM3, PKN1, PLEKHM2, PLXNB2, PLXND1, PNPLA2, PNPLA6, PPP1R12C, PPP1R18, PPP1R9B, PPP6R1, PRKACA,
PRKCD, PRRC2A, PXN, RAB1B, RAB35, RAB5C, RALGDS, RAPGEF1, REXO1, RIPK1, RPS6KA4, RXRA, SART1, SBF1, SBNO2, SDF4, SEC16A, SEC61A1, SEPTIN9, SF1, SH3BP1, SLC38A10, SLC4A2, SMG5, SQOR,
SRRM2, STAT3, STAT6, STIM1, STK40, STXBP2, SUN2, SUPT6H, SURF4, SZRD1, TAOK2, TBC1D2B, TBC1D9B, TCIRG1, TEP1, TFE3, TGFB1, TGFBR2, TGOLN2, TICAM1, TJP2, TLN1, TMBIM1, TMEM127, TMEM259,
TMEM63B, TNFRSF1A, TNIP1, TOM1, TPCN1, TPP1, TRAPPC10, TRIM25, TRIP12, TYK2, UPF1, USF2, USP19, VASP, WDR1, WDR81, WDTC1, XAB2, ZC3H12A, ZDHHC5, ZNF592, ZNF710, ZNF865, ZSWIM8, ZYX

Set: Lipomatosis familial benign cervical
